# fatty acid elongation

Organism: Homo sapiens
Source: miEAA, miRPathDB GO Biological process mature

microRNAs (1):
hsa-miR-615-3p
